Organism: Caenorhabditis elegans
Source: WormEnrichr library Coexpression Predicted GO Biological Process 2018
Set type: genes predicted for the term from their co-expression with genes already linked to it

Genes (200):
aat-5, abts-3, acy-2, aex-3, amt-3, apa-2, atgp-1, B0198.3, bug-1, C24A8.6, cab-1, cal-4, camt-1, ccb-1, cccp-1, cdk-14, cdka-1, ceh-14, ceh-18, ceh-24, cfi-1, cha-1, che-12, cho-1, ckr-2,
clip-1, cmk-1, cpna-4, cpna-5, cwp-5, daf-3, daf-37, daf-5, dgk-1, dkf-2, dlk-1, dop-1, dop-2, dop-5, dop-6, dyc-1, dyn-1, eat-4, egl-10, egl-19, egl-2, egl-21, egl-3, egl-8, exc-7,
F10E7.9, F21D12.3, F54C9.7, flp-1, flp-9, frm-3, gap-1, gar-1, gar-2, gbb-1, gbb-2, gcy-15, glc-3, glr-1, glr-3, glr-5, gnrr-4, gpa-3, gpa-7, gpb-1, gpcp-1, grk-2, hda-4, hif-1, hlh-30,
ida-1, jac-1, jnk-1, jph-1, K09E9.4, kcc-2, kcnl-2, kin-1, kin-2, kin-29, klu-2, lad-2, lgc-39, lgc-4, lgc-41, lgc-46, lgc-50, lgc-56, lgc-57, lgc-58, lim-4, lin-14, lin-2, lin-59, lron-14,
M03C11.1, madd-2, madd-4, mapk-15, marc-5, mca-3, mec-1, mec-18, mec-4, mef-2, mgl-2, mgl-3, nca-2, ncx-4, nep-2, nhr-6, nkb-1, nlg-1, nlp-14, npr-16, npr-18, npr-27, npr-28, npr-3, olrn-1,
pag-3, pck-1, pde-1, pde-3, pde-4, pde-6, pdfr-1, plc-1, plx-2, ptl-1, ptp-3, qui-1, rab-3, rbf-1, rga-6, rig-6, rimb-1, rpm-1, sad-1, saeg-1, sbt-1, scd-2, slo-1, slo-2, sma-9,
snt-3, snt-4, sta-1, syd-1, syg-1, tag-180, tax-6, tbc-16, tbc-8, tmc-1, tom-1, tpa-1, trk-1, trp-1, trp-2, tub-2, twk-17, twk-39, tyra-3, ubc-17, ubc-21, unc-10, unc-103, unc-104, unc-13,
unc-14, unc-16, unc-18, unc-2, unc-25, unc-31, unc-36, unc-41, unc-43, unc-44, unc-49, unc-51, unc-53, unc-58, unc-64, unc-7, unc-70, unc-73, unc-77, unc-79, unc-80, unc-9, zag-1, zfh-2, zoo-1

Gene set: negative regulation of transforming growth factor beta receptor signaling pathway (GO:0030512)
